# primary autosomal recessive microcephaly 11

Organism: Rattus norvegicus
Source: Rat Genome Database disease ontology annotations
Evidence codes: ISO sequence orthology

A primary autosomal recessive microcephaly that has material basis in homozygous or compound heterozygous mutation in the PHC1 gene on chromosome 12p13.

Genes annotated directly (1):
- Phc1 (polyhomeotic homolog 1): ISO from OMIM; ISO from ClinVar PMID:25741868

Identifier: DOID:0070287
Synonyms: MCPH11; PHC1-RELATED CONDITION
Parent terms: is a autosomal recessive primary microcephaly
